# regulation of trans-synaptic signaling by BDNF, modulating synaptic transmission

Organism: Homo sapiens
Source: SynGO expert annotations, shown on human orthologs

Genes annotated directly (2):
- SLITRK5 (SLIT and NTRK like family member 5): (Cultured neurons, Antibody, Genetic transformation, Confocal, IP + WB/MSMS) PMID 26004511
- SYT4 (synaptotagmin 4): (Cultured neurons, Genetic transformation, Over-expression, Confocal, Whole-cell patch clamp, Field recordings, ELISA) PMID 19448629

Identifier: GO:0150035
Parent terms: under trans-synaptic signaling by BDNF, modulating synaptic transmission
